Organism: Homo sapiens
Source: Human Phenotype Ontology gene annotations

Genes with this phenotype in their diseases (4):
- ADGRG1 (adhesion G protein-coupled receptor G1): Bilateral perisylvian polymicrogyria (ORPHA:98889, frequent)
- PI4KA (phosphatidylinositol 4-kinase alpha): Bilateral perisylvian polymicrogyria (ORPHA:98889, frequent)
- TFE3 (transcription factor binding to IGHM enhancer 3): intellectual developmental disorder, X-linked, syndromic, with pigmentary mosaicism and coarse facies (OMIM:301066, 1/2)
- SRPX2 (sushi repeat containing protein X-linked 2): Bilateral perisylvian polymicrogyria (ORPHA:98889, frequent)

Phenotype: EEG with central focal spikes
EEG with focal sharp transient waves of a duration less than 80 msec in the central region.
Identifier: HP:0012014
Parent terms: is a EEG with focal spikes; is a EEG with central epileptiform discharges
